# TP73 (tumor protein p73)

Organism: Homo sapiens
Source: ChEA3 tissue library, brain
Content: genes co-expressed with the factor in samples of this tissue

Co-expressed genes (300):
ESPNL, RP13-565O16.2, MDGA1, TAS1R3, ZIC1, AVPR2, CDC42BPG, MTCL2, GRM4, CCDC78, SKI, DAB2IP, CBLN3, GABRA6, PRR35, LRRC74A, TSPAN9, RP4-742C19.12, PLXNB2, FAT2, PKN1, ATN1, ZC3H7B, CCNO, SPCS2P3,
GNA11, FSCN1, SHISA8, GRIN2C, FASN, MORN5, AC000078.5, RASSF7, HINT1P1, CIC, SLC22A31, NXPH3, TLE2, DAO, LCN8, SLC9A3, USP21, IL16, ZIC4, NEUROG1, ACAP3, MRPL45P1, PSMC1P11, FNDC7, CLDN9,
GPR142, POLR2A, FGF17, ANAPC2, NRIP2, RPL23AP73, TMEM259, RP11-342M3.2, NCF1B, IRF6, MCIDAS, TNXB, PKD1, SCNN1D, CTD-2525I3.8, GNG13, HOMER3, AC010240.3, FBRS, UBAP1, PPARD, RELN, WDR38, GAA, TIAM1,
LAMA5, RPL21P133, PRRC2A, LOC440461, PLXNB1, GZMA, PTPRU, UBR1, MTCL1, BARHL2, RP11-573G6.2, ITM2B, LMAN1L, USP20, CBLN1, KCNC1, ABLIM1, SCAF1, MTND5P20, PVALB, LLGL1, ATP2A3, SBF1, WHRN, BSG,
KDM5C, MRPS16P1, CASP12, RALGDS, KCNC3, VSIG8, RPS6KA4, NUMA1, MLLT6, OR4D6, PYGB, DHCR24, KLHL12, HMGN2P7, SF1, SPOCK2, CDV3P1, RPN2, UPF1, CHGB, PCP2, BARHL1, NISCH, SNRNP70, ZNF971P,
GOLGA6L2, TAOK2, CAPN1, DGCR2, PITPNM1, USF2, DHX58, PKD1P1, MTSS2, PPP2R5B, TLE5, PRKCSH, RTEL1-TNFRSF6B, CAPN15, TPR, SPATA46, TRIM28, NYNRIN, GABRD, PAGE5, SREBF2, SCRIB, RP11-1070B7.2, PRKACA, KCNK9,
BAG6, PLD3, TBC1D9B, CHN2, MEGF6, HID1, LENG8, INTS1, SAMD14, SCN4A, ERF, ATP6AP1, UBA1, PLK5, ATP1A1, XKR7, ARHGEF10L, CAMKK2, GAGE12F, GAGE12G, PABPC1L2B, AC072052.7, KLC2, SEMA3G, MAZ,
CRTC1, TUBB4A, PRPS1, BCL6, TPRN, ANKRD66, TLR9, SLC7A6, OBSCN, ATXN2L, ACADVL, WDR81, PCBP4, PIP5K1C, NFIX, GPSM1, CIRBP, FAM131B, GAGE2A, PTOV1, PLCH2, PTX4, TEKTIP1, CFAP126, SYT2,
PAGE1, MAPK15, KCTD2, SPTB, FBXO31, SPPL2C, GNB1, RP11-618M23.1, ZP2, GFOD3P, PSAP, COL27A1, ABTB1, HDAC5, APLP2, MXD4, KRT31, FOXJ1, TSSK5P, OR6B3, WNT8B, GRINA, PLEKHG5, TBC1D2, HNRNPL,
KMT2D, AC015922.5, IP6K1, COX6B1P3, NBEAL2, TRPM3, SRD5A1P1, TEKT1, CSDC2, PPFIA4, ARHGAP4, AP2A1, ANK1, MAPK8IP3, FURIN, CPSF1, IP6K3, RAVER1, SLC12A4, U2AF2, UTS2R, VAMP8, TMEM94, AJM1, CLEC4GP1,
GRID2IP, CRTAM, RP11-958N24.1, NPTX1, C14orf180, CROCC2, SHANK3, CDKN1B, ADAM11, RP11-815J4.7, NR1D1, ARHGAP23, LMNTD2, MAPKBP1, IGHVII-44-2, AC005255.5, GPRIN3, RP11-216L13.21, CDH22, KHSRP, SEPTIN9, CIMAP1B, KLHL17, GPRC5C, MIB2,
WSCD2, XAB2, CDH24, RAB26, TNFRSF25, RAB1B, AC005588.2, FAM74A3, DOK7, DVL1, CAPSL, SUN1, NLGN2, EN2, SUPT5H, CFAP45, HNRNPUL1, SPOCK1, TMEM63C, GNAS, PDIA2, LY6E, CLUH, RP11-882I15.1, SSH3
